Gene set: DBP8
Species: Saccharomyces cerevisiae
Database: YeastEnrichr library PPI Hubs BioGRID 2018
Set type: interaction partners of the named gene

Genes (64):
AAN1, ACS2, ARB1, CAR2, CCR4, CCT4, CCT6, CDC15, CDC19, CMR1, CPA2, CRM1, DHH1, DSN1, EFT1, ENP1, ESF2, HEF3, HHT1, HHT2, HSP82, IDH2, ILV1, IMH1, KGD1,
MAE1, MPP10, NEW1, NOC4, OLA1, OYE2, PFK1, PGM2, PUF3, PWP2, RNR1, RNR2, RPC82, RPL15A, RPL20A, RPL3, RPL4A, RPL6A, RPL8A, RPN1, RPP0, RPS11A, RPS17A, RPS22A, RPS24B,
RPS3, RPS8A, SAM1, SAM2, SEC26, SPB4, SPT15, SSB2, TEF1, THI22, TIF2, VAM6, YDL086W, YEF3
